Organism: Homo sapiens
Source: DGIdb

Targets (5):
- SCN10A (sodium voltage-gated channel alpha subunit 10): inhibitor; GuideToPharmacology
- SCN4A (sodium voltage-gated channel alpha subunit 4): inhibitor; GuideToPharmacology
- SCN5A (sodium voltage-gated channel alpha subunit 5): inhibitor; GuideToPharmacology
- SCN8A (sodium voltage-gated channel alpha subunit 8): inhibitor; GuideToPharmacology
- SCN9A (sodium voltage-gated channel alpha subunit 9): inhibitor; GuideToPharmacology

Compound: AM-6120
